Organism: Mus musculus
Source: MSigDB 2026.2.Mm, Mammalian Phenotype Ontology

Members (82):
Hmgb1 Ptpn6 Diaph1 Themis Dicer1 Dusp5 Dcaf5 Tnfrsf1a Bach2 Tmem127 Cog6 Mta1 Duoxa2 Plcg2 Stat5b Dock8 Il2rb Tnfrsf9 Cxcr2 Rac2 Rasgrp1 Agk Nxn Sh2b3 Fnip1
Spred1 Vav1 Ptprc Clip2 Slco4c1 Asb7 Xrcc5 Apbb1ip Fbxo7 Klk10 Nmt1 Krt1 Stk4 Tmprss6 Tbx21 Snrnp40 Snap25 Ctla4 Ikzf1 Nfkb2 Pepd Arhgef1 Lepr Nckap1l Bahd1
Dcaf15 Stat1 Tnk2 Slc6a4 Dclre1c Inpp5d Dph6 Cd8b1 Jak3 Nrde2 Cd38 Ppp3cb Card11 Mettl5 Psmb11 Dck Pank2 Nek8 Ube3c Hoxc13 Gmds Nlrp1a Ighg2c Prkdc Clpp
Cpm Hbs1l Parp1 Casp8 Pnp Rorc Ptpn22

Set: MP_ABNORMAL_EFFECTOR_MEMORY_CD8_POSITIVE_ALPHA_BETA_T_CELL_NUMBER
any structural anomaly of a CD8-positive, alpha beta memory T cell with the phenotype CCR7-negative, CD127-positive, CD45RO-positive, and CD25-negative
Exact source: MP:0010849
